BIOCARTA_BLYMPHOCYTE_PATHWAY
Rattus norvegicus, MSigDB C2, Enrichment Map gene sets

Note: members projected from human orthologs

Genes (10):
- Cd40 (CD40 molecule)
- Cd80 (Cd80 molecule)
- Cr2 (complement C3d receptor 2)
- Fcgr2b (Fc gamma receptor 2B)
- Icam1 (intercellular adhesion molecule 1)
- Itgal (integrin subunit alpha L)
- Itgb2 (integrin subunit beta 2)
- Ptprc (protein tyrosine phosphatase, receptor type, C)
- RT1-Da (RT1 class II, locus Da)
- RT1-Db1 (RT1 class II, locus Db1)
